Relations of Homo sapiens NSMCE3 in curated interaction databases, through Pathway Commons

NSMCE3 interacts with BRCA1 (IntAct/BioGRID) [PMID 29656893]; BRD4 (BioGRID) [PMID 32416067]; CLEC16A (BioGRID) [PMID 36538041]; E2F1 (BioGRID) [PMID 14593116]; EID3 (IntAct/BioGRID) [PMID 21364888, 26186194, 28514442, 32389690, 33961781]; FANCD2 (BioGRID) [PMID 31180492]; FAS (BioGRID) [PMID 34917906]; KRT37 (BioGRID) [PMID 33961781]; MAGED4 (BioGRID) [PMID 33961781]; MAGED4B (BioGRID) [PMID 33961781]; MAGEE1 (BioGRID) [PMID 33961781]; MDC1 (IntAct/BioGRID) [PMID 29656893]; MRFAP1L1 (BioGRID) [PMID 33961781]; NGFR (BioGRID) [PMID 14593116]; NSMCE1 (IntAct/BioGRID) [PMID 18086888, 20864041, 21364888, 26186194, 26344197, 26910052 and 5 more]; NSMCE2 (IntAct/BioGRID) [PMID 18086888, 26344197, 33961781]; NSMCE4A (IntAct/BioGRID) [PMID 18086888, 20864041, 21364888, 26186194, 27427983, 28514442 and 2 more]; PJA1 (IntAct/BioGRID) [PMID 20864041, 28514442, 30185588, 33961781]; PJA2 (BioGRID) [PMID 33961781]; PRNP (BioGRID) [PMID 36543142]; RECQL4 (BioGRID) [PMID 29229926]; SENP3 (BioGRID) [PMID 33961781]; SIMC1 (BioGRID) [PMID 33961781]; SLF2 (BioGRID) [PMID 33961781]; SMC5 (IntAct/BioGRID) [PMID 18086888, 26344197, 29225034, 32389690, 33961781, 36373674].
NSMCE3 interacts with SMC6 (IntAct/BioGRID) [PMID 18086888, 26344197, 26496610, 27427983, 29225034, 32389690 and 1 more]; STAU1 (BioGRID) [PMID 36232890]; STN1 (IntAct/BioGRID) [PMID 26186194, 28514442, 33961781]; TP53BP1 (IntAct/BioGRID) [PMID 29656893]; TRIM28 (BioGRID) [PMID 20864041]; UBXN6 (BioGRID) [PMID 33961781]; USP7 (BioGRID) [PMID 33961781]; ZC3H18 (BioGRID) [PMID 29298432]; ZNF597 (IntAct/BioGRID) [PMID 26186194, 28514442, 33961781]; ZRANB1 (BioGRID) [PMID 35944360].
NSMCE3 is in a complex with EID3 (IntAct) [PMID 14681455, 27427983, 32389690]; NSMCE1 (IntAct) [PMID 14681455, 27427983, 32389690]; NSMCE2 (IntAct) [PMID 14681455, 27427983, 32389690]; NSMCE4A (IntAct) [PMID 14681455, 27427983, 32389690]; SLF1 (IntAct) [PMID 14681455, 27427983, 32389690]; SLF2 (IntAct) [PMID 14681455, 27427983, 32389690]; SMC5 (IntAct) [PMID 14681455, 27427983, 32389690]; SMC6 (IntAct) [PMID 14681455, 27427983, 32389690].